Organism: Mus musculus (genes given as human orthologs)
Source: Harmonizome dataset Allen Brain Atlas Adult Mouse Brain Tissue Gene Expression Profiles
Set type: tissue
Association: gene-tissue associations by differential expression of gene across tissues
Measurement: gene expression by in situ hybridization

High expression (147):
KIF12 PGM3 STAT2 KRT16 AP1G2 TEX26 TMEM87A PHIP TCIRG1 TUFM KLK7 ARMCX6 GFRA4 BCL2L13 RPA2 MRM3 FKBP11 POLR3G LRRC14B ORAI1 GRAP DACH2 ATP8B1 NOL6 EPRS1
FLT4 OR51I1 SLC7A2 ZNF169 APOA2 PDE12 ARHGAP15 DBH RAB8A RNF113A MNX1 NUBP1 TPD52L3 ERAL1 RASSF10 MRPS18C GPSM3 EXOC2 STK31 NOL9 CIDEA CDCP2 HEXD RND3 TTC9C
MRPL18 PRR14L BUD23 ERCC5 RRAGA TFF3 RETSAT OR4B1 NFASC NUDT5 GDAP2 CASP14 TAGLN3 RINL LIPM HAO1 ETFBKMT CAND1 THRSP EID3 TBC1D31 TEX55 DTX3L ICAM4 TMPRSS12
YTHDF3 EEA1 SMU1 LRRC61 TUBB2A WASHC3 MAP1B FAABTP IFT122 NDUFAB1 SAP30L BLOC1S6 GET3 KCTD21 TMIGD1 ZSCAN22 SLC6A2 TAPT1 GULP1 ADAMTS14 TMEM62 IARS2 C9orf72 RASSF6 HPN
SURF2 RDH14 RPRD2 NIPBL TMEM207 ARMCX2 TCF15 EVPL ZFAND2A PIF1 HEPACAM2 KIF5A ERICH1 TTC23L GPR180 GGA3 ABCA2 COPE SLC4A9 EIF1AX UPK3BL1 KDM2B SKP2 GSDMD AP3S2
SLC16A1 INSL6 EEF1AKMT2 SERPINE1 REG3A TALDO1 REL DMGDH NFKBIB DCP2 SYT15 PSTK ZNF449 STK32A APLP1 RTN2 XK WDR41 DIPK1A PRRT4 C1orf159 MRPL21

Low expression (247):
GTF2A1, RBM39, NRROS, MRGPRX4, PCDHGB6, SHISA2, KCNG3, OR4K2, NSMCE4A, TICAM1, MEIOC, HIC1, FSHR, UGGT2, OR10J5, GLDC, OR1I1, ZNF551, CFAP96, FAM217B, FER1L5, AP1S3, MTARC2, SLC46A2, SRSF11,
SPAM1, TERB1, CYP3A7, RHBG, SLC12A1, LRRC38, ADAMTSL1, ARL4A, FAM110D, ACSS1, H2AC15, TSACC, KCNK7, ALAS2, PTCRA, MARVELD1, PHETA2, P2RY6, FZD3, AQP2, SPATA25, ITGA1, NFYA, ITLN1, PKHD1L1,
OSMR, COQ4, RBM44, GZMA, MYO1H, PRG2, OR6A2, TNS3, PATE2, PCDHGA10, CCND2, UNC5D, DIPK1C, ALG3, C1QTNF9B, PCSK4, ZC3H6, ARID5A, DUSP6, ARL13A, MUC20, MFGE8, POLQ, PCDHGA1, RS1,
PCDHGA4, NAT8B, ZBTB37, ABHD15, LIPN, ZNF667, MAN1C1, IGFBP1, FMN1, ZNF778, HOXA6, RASAL3, OR2B11, KRTCAP3, CDH15, GPR20, AIF1, SMAGP, GPA33, MLIP, CRY1, PDZRN3, CYBB, TDO2, SLMAP,
DEFB116, KMO, TRAT1, SYT16, C8orf76, RHOH, NRTN, ERCC6L, ARGLU1, EN2, SLC16A7, ZNF865, CNGA1, CCL5, IRF5, PLK5, HPS1, PKNOX2, PRELID2, GPR33, PCDHGB3, NPAS2, KIF4A, MSX1, PTBP3,
OSR2, TREM1, GPR35, E2F5, DPPA2, SIPA1L1, POF1B, PTX4, DNAI3, ACTN2, FAT4, LEP, LPCAT3, TMEM114, BMP2, PMCH, SERINC4, CDH1, MGST2, ODAD4, NDST1, CENPP, TMOD4, OR5J2, ZBTB39,
FAM227A, ADRA2B, CNOT8, E2F2, DRC11, CTDSPL, CFAP141, EPOR, SNX33, SLC17A4, CYP17A1, L3MBTL3, PDLIM5, PDX1, OR10A2, BAHCC1, ARHGAP42, NR2F2, FRMD6, DHTKD1, MARCHF4, FEZF1, RNASE12, MERTK, SUCLG2,
SPMIP8, CCL25, EPHA2, ADAMTS20, PBLD, RAD51C, HK3, WT1, KL, TYRP1, EGR3, ACMSD, ING5, BAZ1A, RUNX3, KDM6A, FREM1, EPHX3, TMPRSS11E, RFX6, BHLHE23, NR3C1, SELENON, DGKZ, OR52I2,
DBX2, AIPL1, CCR8, MPL, COL9A3, TRPM1, OR1J1, RHCG, TMEM47, CSTF3, CNFN, NALCN, PRRG3, PGK2, GAL3ST2, ST14, C6orf15, OPN4, TCEANC, CASP4, CCDC175, DSC3, F13A1, SPHK2, SUSD5,
KCNF1, EGFL6, TNFAIP2, MAPK4, MAP3K21, OPN3, CCDC63, DNTT, DAGLA, GRTP1, GUF1, SMPD3, BPIFA3, RYR1, S1PR3, STAG3, IQGAP2, SIX5, GPR161, ENPP1, ARMC10, SEC14L3

Gene set: intermediate stratum of r3BL
